Organism: Homo sapiens
Source: Probes & Drugs

Targets (26):
- ABCB11 (ATP binding cassette subfamily B member 11): biochemical pActivity 4.56; cellular pActivity 4.56
- ADORA3 (adenosine A3 receptor): biochemical pActivity 4.71
- ADRA1A (adrenoceptor alpha 1A): cellular pActivity 4.67
- ADRA2A (adrenoceptor alpha 2A): biochemical pActivity 4.61
- CACNA1C (calcium voltage-gated channel subunit alpha1 C): cellular pActivity 4.79
- CHRM1 (cholinergic receptor muscarinic 1): antagonist; biochemical pActivity 8.6; cellular pActivity 8.62
- CHRM2 (cholinergic receptor muscarinic 2): inverse agonist, antagonist; biochemical pActivity 7.93; cellular pActivity 7.98
- CHRM3 (cholinergic receptor muscarinic 3): antagonist; biochemical pActivity 8.8; cellular pActivity 8.96; drug target
- CHRM4 (cholinergic receptor muscarinic 4): antagonist; biochemical pActivity 8.55; cellular pActivity 8.7
- CHRM5 (cholinergic receptor muscarinic 5): antagonist; biochemical pActivity 7.9; cellular pActivity 8.49
- CYP2C19 (cytochrome P450 family 2 subfamily C member 19): biochemical pActivity 4.85; cellular pActivity 6.22
- DRD3 (dopamine receptor D3): biochemical pActivity 7.0; cellular pActivity 6.6
- ESR1 (estrogen receptor 1): biochemical pActivity 4.56
- GPM3: biochemical pActivity 7.1
- HRH3 (histamine receptor H3): biochemical pActivity 4.61
- HTR2B (5-hydroxytryptamine receptor 2B): cellular pActivity 6.2
- KMT2A (lysine methyltransferase 2A): biochemical pActivity 4.9
- MEN1 (menin 1): biochemical pActivity 4.9
- NPSR1 (neuropeptide S receptor 1): biochemical pActivity 5.0
- OPRM1 (opioid receptor mu 1): biochemical pActivity 4.63
- PMP22 (peripheral myelin protein 22): biochemical pActivity 4.07
- RECQL (RecQ like helicase): biochemical pActivity 4.4
- SIGMAR1 (sigma receptor chaperone 1): cellular pActivity 7.8
- SLC6A2 (solute carrier family 6 member 2): biochemical pActivity 5.51; cellular pActivity 5.59
- SLC6A3 (solute carrier family 6 member 3): biochemical pActivity 7.05; cellular pActivity 7.12
- TBXA2R (thromboxane A2 receptor): cellular pActivity 4.52

Compound: OXYBUTYNIN
